Organism: Mus musculus
Source: Enrichr library Allen Brain Atlas
Set type: genes expressed above or below the brain average in a brain structure
Resource: http://www.brain-map.org/

Up-regulated or higher (301):
Abca1, Abhd12b, Abra, Acmsd, Adam30, Adcyap1, Adgrf5, Adgrv1, Aldh1a1, Aldh1l1, Alg9, Alppl2, Amacr, Amn, Ankrd34b, Anxa1, Apba1, Arhgap24, Arhgap29, Arhgap6, Arsk, Art4, Asf1a, Awat2, B3galt4,
Batf3, Bnc2, Bnip2, Bud23, C1ORF158, C4ORF51, C6ORF211, C8ORF76, Cabyr, Cachd1, Camsap1, Capn13, Capza1, Cbln4, Cd200r1, Ces5a, Cfap251, Cftr, Cgn, Chaf1a, Chrm5, Chrna4, Chrna5, Chrnb3, Clgn,
Clptm1l, Clu, Cmbl, Cntnap4, Col11a1, Cpxm2, Crebzf, CSHL1, Csrp1, Cst8, Ctnna1, Ctps1, Ctxn2, Cwc15, CYP2F1, Dcstamp, Ddc, Dennd1b, Dhrs7c, Dipk1c, Dlk1, Dnaaf19, Dnajc3, Dnhd1, Dnpep,
Dppa5a, Drd2, Efcab5, Eml2, En1, F13b, F2r, Fabp1, Fam161a, Fam184a, Fbln1, Fgf16, Fgf21, Fgf3, Fhdc1, Fkbp10, Foxa1, Gast, Gc, Gbe1, Gch1, Rgs16, Gfra4, Ghsr, Gjc1,
Gjc3, Gjd3, Glra3, Gp6, Gpr146, Gpr82, Gucy2c, Has2, Hgd, Hmx3, Icam4, Ifrd2, Igf2, Igsf10, Il12a, Il13ra1, Il5, Il9r, Iqcj, Iqck, Iscu, Isg20, Isl2, Itgae, Itgb6,
Kcnd3, Kcnh6, Kcns3, KIAA1804, Klhl1, Klk10, Krt16, Lair1, Lap3, Lat, Lbh, Lca5l, Lcn8, Ldoc1, Lef1, Letm2, Lipa, Lix1, Lrch1, Lrrc3b, Lss, Ltbp1, Ly6d, Lyzl4, Mageh1,
Magohb, Ebf3, Mboat1, Mefv, Mettl13, Mex3d, Mfng, Mobp, Mrgprd, Pip, Myl9, Naa50, Nat8b-ps, Ncapg, Nedd9, Nell1, Nenf, Npas1, Nrap, Nsun4, Ntn1, Ntng1, Ntsr1, Nup155, Nupr1,
Olig1, Opalin, Oprk1, Or4k1, Or51b6, Or52i2, Or5a1, Ovca2, P2ry10, Pabpc4l, Pax5, Pbx3, Pcdh11x, Pcdhb3, Pdcd1, Ggt1, Pglyrp1, Phospho2, Pigl, Pitx2, Pla2g1b, Pla2g4a, Pla2r1, Plb1, Plekha8,
Plekhg1, Pms1, Poldip3, Postn, Pou4f3, Ppm1n, Ppp3r2, Prmt7, Prpf40b, Ptpn7, Rab37, Rbms3, Ret, Retreg1, Rgr, Rhcg, Ribc1, Riok2, Rln3, Rnase12, Rnase9, Rpgr, Scgb3a1, Sdc2, Sema3f,
Sema4d, Sftpd, Sh3d19, Shd, Slc10a1, Slc10a4, Slc18a2, Slc22a16, Slc22a2, Slc25a41, Slc45a1, Slc45a2, Slc4a9, Slc6a11, Slc6a16, Slc6a3, SLCO1B3, Slitrk6, Snapc5, Socs6, Spata4, Spats2l, Spem1, Spo11, Spsb2,
Srpk3, Srpx, St6galnac1, Surf6, Sv2c, Sycp1, Syt9, Tacc3, Tacr3, Tbc1d10b, Tcf7l2, Tdp1, Tecta, Tektl1, Tgfbr1, Th, Tiprl, Tlr3, Tlr9, Tmbim6, Tmem132c, Tmprss3, Tnfrsf17, Tnnt1, TP63,
Trp53i13, Tsks, Tspan2, Ttll10, Tufm, Twist2, Ube3d, Ugt1a1, UGT1A4, Ung, Upk3a, Vamp2, Vangl1, Vash2, Vmo1, Vsx1, Vwce, Vwde, Wdr25, Xylt2, Ydjc, Zfp14, ZNF43, ZNF773, Zswim5,
Zyg11a

Down-regulated or lower (300):
Abcg8 Abhd2 Abtb1 Adam11 Adamts20 Adra1a Aga AMELY Anks6 Anxa11 Ap1ar Ar Arhgap33 Ascc3 Atf1 Atg14 Atl2 Awat1 B3galt1 B3gnt2 Bag4 Bahcc1 Baz1a Bcl11a Bcl2a1a
Bmp3 Boc Btg1 C10ORF71 C16ORF46 C19ORF44 C1ORF64 C20ORF173 C2ORF57 C2ORF81 C4ORF17 C8ORF46 C9ORF173 Camkk2 Cbfb Ccdc80 Cd72 Cdk6 Celsr1 Cenph Chst10 Chst15 Cib1 Cic Clcn1
Clec11a Cnot4 Cnot8 Cobll1 Col23a1 Col27a1 Cpt1a Crhr2 Crnkl1 Crtam Cyp24a1 Dbx2 Dennd1a Dnase1l1 Dpep3 Dpp3 Dpys Dsc2 Dscam Dtwd1 Dusp18 Dusp4 Dusp9 Dync2i1 E2f2
E2f5 Efhb Ephx1 Exoc8 Fam107a Fcho2 Fibcd1 Foxi3 Fpgt G2e3 Gabpa Gabpb2 Galnt4 Gcc2 Gemin5 Gipr Glod5 Gm2a Gmeb2 Gng12 Golga7b Gpam Gpr176 Greb1l Grpr
Gstm2 Gtf2a1 Gtpbp1 Gucy2d H1f3 Hand1 Hebp2 Hgs Hipk3 Hkdc1 Hmbs Hoxa7 Hoxb2 Hpgds Hunk Id2 Il20ra Il21r Islr2 Katnal2 Kcnmb1 Kdm5c KIAA0101 Kif21b Krt20
Krt75 Laptm4b Layn Limd1 Limk1 Lipt2 Lmnb2 LOC102288414 Loxl2 Lzts1 Mageb5 Mapkapk3 Mars2 Mcm6 Mctp1 Med10 Meig1 Mfsd11 Mfsd8 Mgat4b Mid1 Midn Mill2 Mindy4 Mnt
Mphosph10 Mpp7 Mrpl11 Mrpl24 Msh5 Msh6 Msl2 Mtmr3 Mucl3 Mybpc1 Myh9 Myo7a Myo9b Nadk Nagk Nek7 Neto1 Neurl1a Nfam1 Npvf Nup107 Nup153 Odad3 Onecut2 Osbpl1a
Osbpl8 Padi1 Pak6 Pag1 Pard3b Pcdha12 Pcdhga1 Pcdhgb6 Pcdhgb7 Pcsk5 Pdia2 Pdlim5 Pex11a Pex26 Pgap3 Phf5a Phf6 Pitpnm3 Pla2g2f Plac8l1 Plekhg4 Pnrc2 Polq Polr2e Ppargc1b
Ppil6 Prdm10 Prdm16 Prg2 Prkx Prlhr Prpf3 Prss22 Psen2 Psmb6 Psmd12 Psmd8 Ptk7 Ptprg Pycr1 Pygm Qtrt1 Rbm15 Rbmx Rdh12 Rev3l Rfc5 Rgs2 Rin3 Rnf19b
Rnf38 Rnf41 Rock1 Rps6ka2 Rps6ka5 Rspo2 Rufy4 Runx3 Sall3 Satb2 Sema3a Sf3b1 Siral2 Ski Slc12a6 Slc35d2 Slc5a7 Slco1c1 Slco5a1 Slf1 Smoc2 Socs3 Son Xdh Spry2
Srsf7 Ss18 Stard13 Stx19 Suox Susd2 Susd4 Sycp3 Synpo Syt5 Tarbp2 Tbc1d22b Tbl1x Tbpl2 Tbx10 Tbx15 Tbx3 Tesk1 Tex22 Tfap2b Thrb Tm2d2 Tmem131l Tmem178 Tmem215
Tmem52 Tmem74 Tmtc1 Tnfaip8 Tnfsf8 Tnrc18 Trhde Trim24 Trpv2 Tspyl5 Ubxn6 Uhrf2 Usp53 Utrn Vps45 Zbtb16 Zc3h14 Zfp148 Zfp451 Zfp516 Zfp608 Zfp609 Zfp771 ZNF274 ZNF729

Set: mantle zone of p2B
